Gene list: nerve growth factor signaling pathway (GO:0038180)
Species: Danio rerio
Database: FishEnrichr library GO Biological Process GeneRIF
Set type: genes linked to the term through PubMed papers that mention both

Genes (17):
- nrp1a (neuropilin 1a)
- bdnf (brain derived neurotrophic factor)
- cbfb (core-binding factor subunit beta)
- sema3d (sema domain, immunoglobulin domain (Ig), short basic domain, secreted, (semaphorin) 3D)
- wwtr1 (WW domain containing transcription regulator 1)
- gja1b (gap junction protein alpha 1b)
- efnb2a (ephrin B2a)
- nrp2b (neuropilin 2b)
- tnfa (tumor necrosis factor a (TNF superfamily, member 2))
- runx3 (RUNX family transcription factor 3)
- notch1a (notch receptor 1a)
- gsc (goosecoid)
- traf2a (Tnf receptor-associated factor 2a)
- hapln1a (hyaluronan and proteoglycan link protein 1a)
- nrg1 (neuregulin 1)
- plxnd1 (plexin D1)
- erbb2 (erb-b2 receptor tyrosine kinase 2)
